Organism: Homo sapiens
Source: miEAA, NPInter mature

microRNAs (1):
hsa-miR-500a-3p

microRNA set: TRIM49C
